# platelet-derived growth factor binding

Organism: Homo sapiens
Source: Harmonizome dataset GO Molecular Function Annotations 2023
Set type: molecular function
Association: gene-molecular function associations from curated gene annotations
Measurement: association by literature curation

Interacting selectively and non-covalently with platelet-derived growth factor. (Gene Ontology, GO_0048407)

Genes (11):
COL1A1, COL1A2, COL2A1, COL3A1, COL4A1, COL5A1, COL6A1, PDGFA, PDGFB, PDGFRA, PDGFRB

Link: http://amigo.geneontology.org/amigo/term/GO:0048407
